# negative regulation of cell fate commitment

Organism: Sus scrofa
Source: Gene Ontology annotations
Aspect: biological process
Evidence codes: IEA electronic annotation

Any process that stops, prevents or reduces the frequency or rate of cell fate commitment. Cell fate commitment is the commitment of cells to specific cell fates and their capacity to differentiate into particular kinds of cells. Positional information is established through protein signals that emanate from a localized source within a cell (the initial one-cell zygote) or within a developmental field.

Genes annotated directly (1):
- GLIS1 (GLIS family zinc finger 1): involved in, IEA

Further genes annotated to more specific terms (8):
JAK3 CD69 LOXL3 MESP1 TBX21 DKK1 FZD7 STAT5A

Identifier: GO:0010454
Parent terms: is a regulation of cell fate commitment; is a negative regulation of cell differentiation
Regulates: negatively regulates cell fate commitment
Child terms with annotated genes: negative regulation of cell fate specification (3); negative regulation of T-helper 17 cell lineage commitment (5)
